Organism: Bos taurus
Source: Gene Ontology annotations
Aspect: biological process
Evidence codes: IEA electronic annotation

Genes annotated directly: involved in, IEA (4):
- AMPD1 (adenosine monophosphate deaminase 1)
- ADA (adenosine deaminase)
- AMPD3 (adenosine monophosphate deaminase 3)
- AMPD2 (adenosine monophosphate deaminase 2)

Further genes annotated to more specific terms (16):
ADK, ADSL, ADSS1, ADSS2, APRT, ATIC, E1BA06, GART, GMPS, HPRT1, IMPDH1, IMPDH2, NUDT2, PAICS, PFAS, PPAT

GO term: purine ribonucleoside monophosphate biosynthetic process
The chemical reactions and pathways resulting in the formation of purine ribonucleoside monophosphate, a compound consisting of a purine base linked to a ribose sugar esterified with phosphate on the sugar.
Identifier: GO:0009168
Synonyms: purine ribonucleoside monophosphate anabolism; purine ribonucleoside monophosphate biosynthesis; purine ribonucleoside monophosphate formation; purine ribonucleoside monophosphate synthesis
Parent terms: is a purine nucleoside monophosphate biosynthetic process; is a ribonucleoside monophosphate biosynthetic process; is a purine ribonucleoside monophosphate metabolic process
Child terms with annotated genes: AMP biosynthetic process (11); GMP biosynthetic process (12); IMP biosynthetic process (11); XMP biosynthetic process (6)
